Organism: Arabidopsis thaliana
Source: Gene Ontology annotations
Aspect: molecular function
Evidence codes: IDA direct assay; IEA electronic annotation

Genes annotated directly (2):
- AT3G45710 (Major facilitator superfamily protein): enables, IDA PMID:28111585
- AT3G45700 (Major facilitator superfamily protein): enables, IDA PMID:26662602

Genes annotated directly: enables, IEA (7):
- AT5G33280 (Voltage-gated chloride channel family protein)
- CLC-A (chloride channel A)
- CLC-B (chloride channel B)
- CLC-C (chloride channel C)
- CLC-D (chloride channel D)
- CLC-E (chloride channel E)
- CLC-F (chloride channel F)

Further genes annotated to more specific terms (3):
- AT2G45870 (Bestrophin-like protein)
- AT3G61320 (Bestrophin-like protein)
- CCC1 (cation-chloride co-transporter 1)

GO term: chloride transmembrane transporter activity
Enables the transfer of chloride ions from one side of a membrane to the other.
Identifier: GO:0015108
Synonyms: chloride ion transmembrane transporter activity
Parent terms: is a monoatomic anion transmembrane transporter activity
Child terms with annotated genes: chloride channel activity (7); chloride:monoatomic cation symporter activity (1)
